Factor: Scml2 (Scm polycomb group protein like 2)
Species: Mus musculus
Database: ChIP-Atlas target genes
Method: ChIP-seq peaks within 1 kb of the transcription start site, averaged over public experiments; at most 1,000 genes are listed

Genes ranked by mean peak score (9):
- Asmt (acetylserotonin O-methyltransferase)
- Oasl1 (2'-5' oligoadenylate synthetase-like 1)
- Crebzf (CREB/ATF bZIP transcription factor)
- Vmn2r4 (vomeronasal 2, receptor 4)
- Rps29 (ribosomal protein S29)
- Ttc14 (tetratricopeptide repeat domain 14)
- Ppp2r5a (protein phosphatase 2, regulatory subunit B', alpha)
- Sfi1 (Sfi1 homolog, spindle assembly associated (yeast))
- Ebf1 (early B cell factor 1)
